Organism: Mus musculus
Source: miEAA, GO Annotations indirect mature

microRNAs (7):
- mmu-miR-7b-5p
- mmu-miR-23b-3p
- mmu-let-7e-5p
- mmu-let-7b-5p
- mmu-miR-23a-3p
- mmu-miR-297a-5p
- mmu-miR-541-5p

microRNA set: negative regulation of cGMP-mediated signaling (GO:0010754)
